# fat cell differentiation

Organism: Mus musculus
Source: miEAA, miRPathDB GO Biological process mature

microRNAs (9):
mmu-miR-532-5p, mmu-miR-449c-5p, mmu-miR-23a-3p, mmu-miR-511-5p, mmu-miR-23b-3p, mmu-miR-135b-5p, mmu-miR-582-5p, mmu-miR-135a-5p, mmu-miR-449b
